Highly expressed in Neural stem cell
Mus musculus, miEAA, Cellular miRNAome Highly expressed mature

microRNAs (10):
- mmu-let-7f-5p
- mmu-miR-9-5p
- mmu-miR-181a-5p
- mmu-miR-26a-5p
- mmu-miR-151-3p
- mmu-let-7c-5p
- mmu-miR-92b-3p
- mmu-miR-92a-3p
- mmu-miR-191-5p
- mmu-miR-30d-5p
